Diamond-Blackfan anemia 15 with mandibulofacial dysostosis
Danio rerio, Alliance of Genome Resources disease annotations

A Diamond-Blackfan anemia characterized by Diamond-Blackfan anemia and mandibulofacial dysostosis (micrognathia, downslanting palpebral fissures, submucosal cleft palate or bifid uvula, and malar hypoplasia) that has material basis in heterozygous mutation in the RPS28 gene on chromosome 19p13.2.

Identifier: DOID:0111894
Synonyms: DBA15; RPS28-RELATED CONDITION
Parent terms: is a autosomal dominant disease; is a Diamond-Blackfan anemia; is a Mandibulofacial Dysostosis
Evidence codes: IEA electronic annotation

Associated genes (1):
- rps28 (ribosomal protein S28): implicated via orthology, IEA based on RPS28 (Hsa)
